MCM10
Homo sapiens, Harmonizome dataset Pathway Commons Protein-Protein Interactions

minichromosome maintenance complex component 10. The protein encoded by this gene is one of the highly conserved mini-chromosome maintenance proteins (MCM) that are involved in the initiation of eukaryotic genome replication. The hexameric protein complex formed by MCM proteins is a key component of the pre-replication complex (pre-RC) and it may be involved in the formation of replication forks and in the recruitment of other DNA replication related proteins. This protein can interact with MCM2 and MCM6, as well as with the origin recognition protein ORC2. It is regulated by proteolysis and phosphorylation in a cell cycle-dependent manner. Studies of a similar protein in Xenopus suggest that the chromatin binding of this protein at the onset of DNA replication is after pre-RC assembly and before origin unwinding. Alternatively spliced transcript variants encoding distinct isoforms have been identified. [provided by RefSeq, Jul 2008] (NCBI Entrez Gene Database, 55388)

Link: http://www.ncbi.nlm.nih.gov/gene/55388
Set type: interacting protein
Association: protein-protein associations from low-throughput or high-throughput protein-protein interaction data
Measurement: association by data aggregation

Genes (47):
MCM3 POLA2 NINL POLE2 CCND1 CDK6 POLA1 APP CDC5L RBX1 CDC45 CDKN1A ZBTB8B CDC6 HOOK2 UBC PRIM2 ZBTB8A ORC3 CEP70 MCM7 CDKN2A IKBKG DPPA2 MCM6
TRIM37 CCDC85B DCAF1 LMNB1 CDC7 ZBTB43 HAUS1 PRIM1 CALCOCO2 CCND3 ORC2 ATR ORC4 KRT15 DDB1 ATRIP TNIP1 RPAP1 MCM2 CUL4A CEP72 POLE
